Organism: Homo sapiens
Source: Enrichr library Enrichr Users Contributed Lists 2020
Set type: gene lists contributed by users
Resource: https://maayanlab.cloud/Enrichr

Genes (24):
- ATM (ATM serine/threonine kinase)
- BARD1 (BRCA1 associated RING domain 1)
- BLM (BLM RecQ like helicase)
- BRCA1 (BRCA1 DNA repair associated)
- BRCA2 (BRCA2 DNA repair associated)
- BRIP1 (BRCA1 interacting DNA helicase 1)
- CDH1 (cadherin 1)
- CHEK2 (checkpoint kinase 2)
- EPCAM (epithelial cell adhesion molecule)
- MEN1 (menin 1)
- MLH1 (mutL homolog 1)
- MSH2 (mutS homolog 2)
- MSH6 (mutS homolog 6)
- MUTYH (mutY DNA glycosylase)
- NBN (nibrin)
- PALB2 (partner and localizer of BRCA2)
- PMS2 (PMS1 homolog 2, mismatch repair system component)
- PTEN (phosphatase and tensin homolog)
- RAD50 (RAD50 double strand break repair protein)
- RAD51C (RAD51 paralog C)
- RAD51D (RAD51 paralog D)
- STK11 (serine/threonine kinase 11)
- TP53 (tumor protein p53)
- XRCC2 (X-ray repair cross complementing 2)

Gene set: breast cancer, dataset: a999ead0f30b89d61d4836d897a1bb74
